SHCBP1L (Homo sapiens): relations recorded in curated interaction databases

SHCBP1L interacts with BRAP (IntAct/BioGRID) [PMID 25820252]; CASP6 (IntAct) [PMID 32814053]; FZR1 (BioGRID) [PMID 33306668]; H1-1 (IntAct/BioGRID) [PMID 30021884]; HIP1 (IntAct) [PMID 32814053]; LAMP2 (IntAct) [PMID 32814053]; PRPF40A (IntAct) [PMID 32814053]; SH3GLB1 (IntAct) [PMID 32814053]; ZNF835 (IntAct/BioGRID) [PMID 32296183].